GO term: regulation of relaxation of muscle
Species: Homo sapiens
Database: Gene Ontology annotations
Description: Any process that modulates the frequency, rate or extent of relaxation of muscle.
Identifier: GO:1901077
Parent terms: is a regulation of muscle system process
Regulates: regulates relaxation of muscle
Child terms with annotated genes: negative regulation of relaxation of muscle (8); positive regulation of relaxation of muscle (5); regulation of relaxation of smooth muscle (5); regulation of relaxation of cardiac muscle (7)
Aspect: biological process
Evidence codes: IMP mutant phenotype; ISS sequence or structural similarity

Genes annotated directly (2):
- SLN (sarcolipin): involved in, ISS
- SRI (sorcin): involved in, IMP (occurs in heart left ventricle) PMID:12754254

Further genes annotated to more specific terms (16):
- ABCC8 (ATP binding cassette subfamily C member 8)
- ACTN3 (actinin alpha 3)
- AKAP6 (A-kinase anchoring protein 6)
- CAMK2D (calcium/calmodulin dependent protein kinase II delta)
- CARTPT (CART prepropeptide)
- CHGA (chromogranin A)
- DCANP1 (dendritic cell associated nuclear protein 1)
- GNAI1 (G protein subunit alpha i1)
- GRK2 (G protein-coupled receptor kinase 2)
- HRC (histidine rich calcium binding protein)
- NEUROG1 (neurogenin 1)
- NPR3 (natriuretic peptide receptor 3)
- PDE4B (phosphodiesterase 4B)
- PDE4D (phosphodiesterase 4D)
- PLN (phospholamban)
- TIFAB (TIFA inhibitor)
